Organism: Homo sapiens
Source: Enrichr library ARCHS4 TFs Coexp
Set type: genes whose expression correlates most with the named gene across public RNA-seq samples
Resource: http://amp.pharm.mssm.edu/archs4

Genes (299):
AACS, AAMDC, ABCC9, AC005176.2, AC012454.4, AC016712.1, AC073065.3, AC092933.4, AC105339.1, AC111200.2, ACBD7, ACOT11, ADAMTS4, ADAMTSL3, AFG2A, AFMID, AGO3, AKR1B10P2, ALG14, ANKLE2, AP005901.1, AP1M1, AP4S1, APOOL, ARGFXP1,
ATF6B, ATP1A4, BCAS4, BNIP3P37, BTBD7P1, BTBD9, C15orf40, C17orf75, C2CD3, C2orf81, C2orf92, C4orf36, C5AR2, C9orf85, CA5A, CACNA1A, CATSPERB, CCDC122, CCDC30, CCNB3P1, CCT6B, CD47, CDKL5, CENPK, CFAP97D1,
CHRNA7, CHST12, CHST6, CIR1P1, CLIP1, CLN3, CMB9-22P13.1, CMC2, CNKSR3, CRPPA, CRYBB2P1, CTC-543D15.1, CTD-2521M24.4, CTD-3105H18.14, CYP3A43, CYSLTR1, DACT3, DAPK2, DHODH, DISP2, DMAC2L, DRAXIN, EBPL, EFCAB11, EFCAB12,
FAM110D, FAM153CP, FAM177A1, FAM221A, FBXL18, FBXL20, FKRP, FOXD4, FTO, FUT1, FUT2, GABPB2, GEMIN6, GGA1, GNE, GNRHR2, GOSR1, GPR137C, GPR82, GS1-466O4.2, GTF2IRD2, HERC2P5, HERC2P8, HNRNPA1P40, HNRNPA1P54,
IBA57, IHO1, IZUMO2, KAT7, KCNG4, KCNJ15, KCNMB4, KIF6, KIR3DX1, KLHL33, KPNA5, LCTL, LINC03042, LRRC57, LRTOMT, LYPD5, LYRM4, MANSC1, MAPK9, MAPKAPK5, MARVELD2, MARVELD3, MBD5, MCF2L2, MDM4,
MED15P9, METTL21A, METTL2A, METTL2B, MGAT4C, MGC2752, MIPOL1, MORN3, MPLKIP, MPV17L, MRPS17P1, MYCBPAP, MYO3B, NAALADL2, NAP1L6P, NCALD, NDUFV3, NEK5, NF1P8, NKAP, NMNAT1, NOL9, NPFFR1, NPM1P40, NUGGC,
OAZ3, ODF2L, OLA1P2, OPA3, OPHN1, OR7E94P, ORC4, P2RX5-TAX1BP3, PCDHA4, PCDHB1, PCDHGA6, PCSK7, PDE11A, PDE4C, PEX26, PGBD4, PKD1L2, PLEKHD1, POLR2J3, PPARA, PRKAB1, PSPN, PTH2R, PTX4, RASEF,
RASGRP3, RIT1, RND1, RP1-34L19.1, RP11-10G12.2, RP11-153I24.5, RP11-15G8.1, RP11-229P13.2, RP11-266L9.1, RP11-270M14.1, RP11-286N22.8, RP11-2I17.1, RP11-307A17.2, RP11-331G2.6, RP11-339B9.1, RP11-484L7.2, RP11-566K19.12, RP11-570L14.1, RP11-583F2.1, RP11-586D19.1, RP11-624J6.2, RP11-77H9.1, RP5-1000K24.2, RPL17P11, RPL29P25,
RPP14, RPS6KA5, RPSAP36, RTEL1P1, S1PR3, SAG, SBF2, SCIMP, SEMA4F, SENP7, SHOX, SLC16A7, SLC24A4, SLC25A16, SLC27A5, SLC28A2, SLC35E3, SLC36A2, SLC60A2, SLC9A4, SMAD2, SNRNP35, SPACA6, SPC25, SPINK9,
SPIRE2, SPRYD4, SUB1P4, SULT1C2, TBC1D8B, TCEANC2, TLCD2, TMEM116, TMEM145, TMEM192, TMEM212, TMEM213, TMEM68, TMPRSS11BNL, TOGARAM2, TOR1AIP2, TPH1, TRIM41, TRIM72, TRIM73, TSLIG1, TSLIG3C, TSPAN10, TSSC2, TUBB8P11,
UBXN2A, USP8, WDPCP, XKR9, YIPF4, YWHAQP5, ZBTB25, ZBTB8A, ZBTB8B, ZC3H8, ZDHHC24, ZIK1P1, ZKSCAN3, ZNF26, ZNF268, ZNF283, ZNF382, ZNF383, ZNF396, ZNF397, ZNF445, ZNF490, ZNF506, ZNF527, ZNF554,
ZNF556, ZNF562, ZNF620, ZNF641, ZNF665, ZNF70, ZNF713, ZNF716, ZNF726, ZNF766, ZNF774, ZNF788P, ZNF791, ZNF793, ZNF8, ZNF814, ZNF843, ZNF844, ZNF850, ZNF891, ZNF90P3, ZNF99, ZNHIT1, ZSCAN5A

Gene set: KIN human tf ARCHS4 coexpression
